Organism: Schizosaccharomyces pombe
Source: Gene Ontology annotations
Aspect: molecular function
Evidence codes: EXP inferred from experiment; IBA biological aspect of ancestor; IDA direct assay; IEA electronic annotation; ISO sequence orthology; ISS sequence or structural similarity; NAS non-traceable author statement

Genes annotated directly (41):
- atf1 (Atf-CREB family transcription factor Atf1): enables, IDA PMID:7958849
- cdc20 (DNA polymerase epsilon catalytic subunit Cdc20): contributes to, ISO
- clr4 (histone lysine H3-K9 methyltransferase (Suv39) Clr4): enables, IDA PMID:22727667; IBA
- cnd1 (condensin complex non-SMC subunit Cnd1): contributes to, IDA PMID:22645654 | enables, EXP PMID:37820734
- cnd2 (condensin complex non-SMC subunit Cnd2): contributes to, IDA PMID:22645654
- cnd3 (condensin complex non-SMC subunit Cnd3): contributes to, IDA PMID:22645654
- ctp1 (CtIP family endonuclease): enables, IDA PMID:25580577
- cut14 (condensin complex SMC subunit Smc2): contributes to, IDA PMID:22645654
- cut3 (condensin complex SMC subunit Smc4): contributes to, IDA PMID:22645654
- dcr1 (dicer): enables, IDA PMID:21847092
- dmc1 (RecA family recombinase DMC1): enables, IDA PMID:15899844; IBA
- dpb2 (DNA polymerase epsilon catalytic subunit B Dpb2): contributes to, ISO
- exo1 (exonuclease I Exo1): enables, IDA PMID:1737756
- fep1 (Fe-sensing transcription factor Fep1): enables, IDA PMID:12888492
- fml1 (ATP-dependent 3' to 5' DNA helicase): contributes to, ISS PMID:20347428
- hnt3 (aprataxin-like protein): enables, IDA PMID:26007660
- lem2 (LEM domain nuclear inner membrane protein Heh1/Lem2): enables, IDA PMID:29292846
- mhf1 (protein mhf1): contributes to, ISS PMID:20347428
- mhf2 (FANCM-MHF complex subunit Mhf2): contributes to, ISS PMID:20347428
- mis4 (adherin Mis4): enables, IDA (part of mitotic sister chromatid cohesion) PMID:24291789; IDA PMID:33176147
- mrc1 (claspin): enables, IDA PMID:15471884
- nse3 (Smc5-6 complex non-SMC MAGE family subunit Nse3): enables, IDA PMID:26446992
- pci2 (TREX/TREX2 complex subunit Pci2): enables, IEA; IBA
- pcr1 (DNA-binding transcription factor Pcr1): enables, IDA PMID:7958849
- pdp1 (PWWP domain protein Pdp1): enables, IDA PMID:22150589
- psc3 (mitotic cohesin complex non-SMC subunit Psc3): contributes to, IDA PMID:24291789
- psm1 (cohesin subunit Psm1): contributes to, IDA PMID:24291789
- psm3 (cohesin subunit Psm3): contributes to, IDA PMID:24291789
- rad21 (mitotic cohesin complex non-SMC subunit Rad21): contributes to, IDA PMID:24291789
- rad51 (RecA family recombinase RAD51): enables, IDA PMID:15899844; IDA PMID:29323270; IDA PMID:34157114; IEA; 1 more
- rad52 (DNA recombination mediator Rad52 (previously Rad22)): enables, IDA PMID:24186976
- rrp1 (ATP-dependent DNA helicase): enables, IDA PMID:34157114
- sfr1 (DNA recombination mediator Sfr1): enables, IDA PMID:22405003
- SPOM_SPAC1B3.08 (uncharacterized protein): enables, IEA; IBA
- ssl3 (cohesin loading factor Ssl3): enables, IDA (part of mitotic sister chromatid cohesion) PMID:24291789
- ste11 (DNA-binding transcription factor Ste11): enables, IDA PMID:1657709
- sub1 (transcription coactivator PC4): enables, IDA PMID:18459978
- swi1 (replication fork protection complex subunit Swi1): enables, IDA PMID:20924116
- swi3 (replication fork protection complex subunit Swi3): enables, IDA PMID:20924116
- wss2 (ubiquitin/metalloprotease fusion protein): enables, IDA PMID:27871365
- zfs1 (zinc finger protein): enables, IDA PMID:8534915

Genes annotated directly: enables, IEA (5):
- mat1-Mc (M-specific transcription factor Mc)
- mcp7 (protein Mcp7)
- mat3-Mc (mating type M-specific HMG-box DNA-binding transcription factor Mc at silenced MAT3 locus)
- cdc23 (MCM-associated protein Mcm10)
- sre1 (transcription factor Sre1)

Genes annotated directly: contributes to, IBA (5):
- msh1 (mismatch repair ATPase msh1)
- msh2 (DNA mismatch repair protein)
- msh6 (DNA mismatch repair protein)
- pku70 (Ku domain protein Pku70)
- pku80 (Ku domain protein Pku80)

Genes annotated directly: enables, IBA (6):
- kin17 (KIN17-like protein)
- meu13 (TBPIP family protein)
- mga2 (IPT/TIG ankyrin repeat-containing transcription regulator)
- mug51
- rad57 (DNA recombination mediator, RecA family ATPase Rad57/Rhp57)
- tdp1 (tyrosyl-DNA phosphodiesterase 1)

Complexes and other annotated entities (5):
- DNA polymerase delta complex: enables, NAS PMID:31488849
- DNA polymerase epsilon complex: enables, NAS PMID:9605404
- HOP2-MND1 recombination assembly factor complex: enables, IDA PMID:32414515
- MRN double-strand break repair complex: enables, NAS PMID:22705791
- SWI/SNF chromatin remodelling complex: enables, NAS PMID:18622392

Further genes annotated to more specific terms (149):
abp2, ace2, adn2, adn3, ams2, ani1, ash2, atf21, atf31, bdp1, brf1, bur6, cbf11, cbf12, cbh1, cbp1, cdc10, cdc18, cdc45, cha4, cmb1, cnp1, cnp3, cuf1, cuf2,
dbl8, deb1, drc1, esc1, fhl1, fil1, fkh2, gaf1, grt1, gsf1, hif2, hsf1, hsr1, iec1, klf1, loz1, map1, mbx1, mbx2, mca1, mcm2, mcm3, mcm5, mei4, mlh1,
moc3, msh3, myh1, nrm1, nse4, ntu1, ntu2, orc1, orc2, orc3, orc4, orc5, orc6, pac1, pap1, pho7, php2, php3, php5, phx1, pms1, pol1, pol5, prr1, prt1,
prz1, rad50, reb1, rec11, rec8, rep1, res1, res2, rpo41, rrn11, rrn5, rrn7, rst2, rsv1, rsv2, rtf1, sak1, sap1, scr1, sen1, sep1, sfc1, sfc6, sfc7, sfp1,
smc5, smc6, sol1, SPOM_SPAC11D3.11C, SPOM_SPAC11D3.17, SPOM_SPAC1327.01C, SPOM_SPAC1F7.11C, SPOM_SPAC25B8.11, SPOM_SPAC2H10.01, SPOM_SPAC3C7.04, SPOM_SPAC3F10.12C, SPOM_SPAC3H8.08C, SPOM_SPBC1348.12, SPOM_SPBC16G5.17, SPOM_SPBC1773.12, SPOM_SPBC1773.16C, SPOM_SPBC530.11C, SPOM_SPBC56F2.05C, SPOM_SPCC18.03, SPOM_SPCC320.03, SPOM_SPCC417.09C, SPOM_SPCC757.04, SPOM_SPCC777.02, SPOM_SPCC965.10, spp27,
sre2, ssn6, stb3, swi2, taf12, taf2, taf4, taz1, tbf1, tbp1, teb1, thi1, thi5, toa1, toe1, toe2, toe3, toe4, tsn1, uve1, whi5, yox1, zas1, zip1

GO term: double-stranded DNA binding
Binding to double-stranded DNA.
Identifier: GO:0003690
Synonyms: dsDNA binding
Parent terms: is a DNA binding
Child terms with annotated genes: double-stranded telomeric DNA binding (3); mismatched DNA binding (10); ATP-dependent topological DNA co-entrapment activity (14); DNA-DNA tethering activity (7); sequence-specific double-stranded DNA binding (145)
